HuBMAP ASCT+B Augmented with RNA-seq Coexpression
Organism: Homo sapiens
Source: Harmonizome
Anatomical structure and cell type biomarker annotations from the HuBMAP ASCT+B tables, augmented with RNA-seq coexpression data from ARCHS4

Brain_CT2_Thex 372: FAM9B, PTH2R, RNF220, TCF7L2
Brain_CT2_CGE 292: CRH, NPR3, PPP1R1C
Brain_CT2_Splat 398: PHOX2B
Brain_CT2_Splat 352: EBF3, GATA3, LHX1
Brain_CT2_MSN 215: DRD1
Brain_CT2_Misc 177: CALCRL, COBLL1, VIPR2
Brain_CT2_CA13 185: NTS
Brain_CT2_Thex 457: FAM163A
Brain_CT2_Amex 419: PTH2R, SCN5A
Brain_CT2_MGE 249: RSPO3, SEMA3A, SOX6, SST, TRPC7
Brain_CT2_Splat 396: GATA3, LMX1B, SEMA3D
Brain_CT2_DG 201: SLC47A1
Brain_CT2_DG 200: CHRNA1, SCART1
Large intestine_CT1_B cell: CD19, CR2, KRT20, PTGDR2
Brain_CT2_MSN 214: DRD1, STAC
Brain_CT2_Splat 381: EBF1, EBF2, OTP
Large intestine_CT1_nerve/schwann cell: NCAM1, S100B, UCHL1
Brain_CT2_CA13 180: BHLHE22
Prostate gland_CT1_periprostatic fibroblast: APOD, DCN, PTGDS
Brain_CT2_EMSN 228: ADAMTSL1, MEIS1, NPFFR2, SEMA3C
Brain_CT2_MGE 261: ADAMTS17, CEMIP, PVALB
Liver_CT1_plasmacytoid Dendritic cell: CYTH4, IGSF6, ITGAX, LILRB2, MYO1F
Brain_CT2_Splat 422: ADARB2, LHX6, PEG10, TMEM255A
Brain_CT2_LLC 275: CA2, CXCL14, PDGFD, SFRP1
Brain_CT2_L5ET 117: GABRQ, LRP2
Brain_CT2_CBI 305: BMPR1B, NTN1, TFAP2B
Placenta_CT1_placental stromal cell: CD44, ENG, NT5E, THY1
Brain_CT2_Splat 391: CDH12, PDGFD, ST18
Brain_CT2_Astro 59: HPSE2, ITPRID1, LGR6
Brain_CT2_CBI 299: FNDC1, IGF2BP2, SLC6A5
